Organism: Escherichia coli K-12
Source: Gene Ontology annotations
Aspect: molecular function
Evidence codes: IBA biological aspect of ancestor; IDA direct assay; IEA electronic annotation; IMP mutant phenotype

Genes annotated directly (2):
- corA (Ni(2(+))/Co(2(+))/Mg(2(+)) transporter): enables, IDA PMID:16835234; IMP PMID:780341; IEA; IBA
- zntB (Zn(2(+)):H(+) symporter): enables, IBA

Further genes annotated to more specific terms (1):
mgtA

GO term: magnesium ion transmembrane transporter activity
Enables the transfer of magnesium (Mg) ions from one side of a membrane to the other.
Identifier: GO:0015095
Parent terms: is a metal ion transmembrane transporter activity
Child terms with annotated genes: P-type magnesium transporter activity (1)
